# GOMF_CORTICOTROPIN_RECEPTOR_ACTIVITY

Organism: Homo sapiens
Source: MSigDB 2026.2.Hs, GO molecular function

corticotropin receptor activity

Members (5):
- MC2R (melanocortin 2 receptor)
- MC3R (melanocortin 3 receptor)
- MC5R (melanocortin 5 receptor)
- MC1R (melanocortin 1 receptor)
- MC4R (melanocortin 4 receptor)

Exact source: GO:0004978
